Organism: Homo sapiens
Source: Enrichr library Rummagene transcription factors
Set type: gene sets mined from supplementary tables of open-access papers
Resource: https://rummagene.com/

Genes (391):
RIMS3, NFX1, CACYBP, LIME1, EBF1, KAT6A, FLI1, IVNS1ABP, LAPTM5, ZNF282, CALM2, PTPN7, OTULIN, TMEM198, EGR1, FOXO3, FCRLB, UBR4, E2F3, SERBP1, LRFN4, CD22, ZBTB7A, GNB1, ANKRD23,
JTB, SMARCC1, TSSC4, PLCG2, TASOR, ARFGAP2, PIK3AP1, CDT1, SIK1, UNC93B1, ARID2, DPYSL2, DGKD, BEND3, ZBTB10, FAM241A, PHPT1, RAI1, CDC25A, AP5S1, PARK7, HP1BP3, SLC25A36, GRSF1, SLC25A22,
IRF2BP2, BCL11A, HSPA8, MMP23B, SMAD3, GDI2, SRM, ARPC5L, PPM1A, MKLN1, FKBP5, PIK3C2B, MIDEAS, NFATC1, QSOX2, GALNT14, ACBD5, ENTR1, EIF5B, NAA40, FAM78A, BICD1, ENTREP3, LUC7L2, NINJ1,
TRAF3IP2, IGF2BP3, STT3A, KIF2A, SLC38A2, ADIPOR2, RGS10, GLCCI1, ESPNL, RASSF2, KLHDC4, CCDC69, XYLT1, FASN, ETV6, HMGA1, AUTS2, HSP90AB3P, LYRM7, BEND4, CYC1, PPIA, PPP2R5C, CYREN, HIVEP2,
ST14, RNF121, TUBA1C, FNBP4, NBEAL2, KLF10, RPS14, UFSP1, TMEM39A, CUL1, TERT, E2F5, ELP6, SETD7, STAG1, PDE8A, GORASP2, INSR, SHISAL2A, BRIX1, LRRFIP1, MEMO1, MRPL48, PTMA, ZNF639,
SLC43A3, TESK1, SMIM12, HDAC7, ACSF3, GFOD1, RO60, ZDHHC14, VOPP1, TOLLIP, CLPTM1L, SPIB, RASGRP2, DTX1, GRK2, IQSEC1, ADAR, IPMK, DNAJB12, NEK6, RNF168, SYNCRIP, GINS3, PPIL1, CEP85L,
SYK, UBALD2, HPDL, IRS1, MPND, ANP32B, TIAL1, CHID1, ADK, XPO1, DNAJC10, FKBP2, ELOVL6, MYCBP2, ALDH3B2, NFRKB, TNFRSF14, QSER1, NR4A3, PPARGC1B, LRRC8D, TBL1XR1, TARBP1, ZHX2, BTF3,
TBC1D22A, PMVK, CALD1, PATZ1, RPS12, GATD1, NPM1, ZC3H3, AP4M1, SOX12, SLC25A38, ADORA2A, COTL1, STIP1, FHIT, DCAF13, ABHD6, HNRNPF, ACY3, RGS14, ETS1, OAZ1, SYF2, SCYL1, TNIP2,
DCAF17, NFATC3, CIRBP, ESRRA, ZFP36L2, GRINA, CAPN10, TEX19, PABPC1, JADE2, SYNGAP1, SNX32, CCDC88C, GTF2I, ORAI2, PCBD2, DIPK2A, MBLAC2, GPR17, TEX44, DIPK1A, ILDR1, POLR2H, HLA-DOA, ARID3A,
GATD3, LYPLA1, MYL6B, YBX1, AMN, MEF2D, NFKB2, ZNF367, MRPL36, CTCF, LDB1, SLC35E1, SLC33A2, ZNF804A, KMT2A, SLC2A1, RHOH, DUSP28, MYNN, EFNA3, DCLRE1C, PABPC3, AZIN1, ZC3H6, TUBB2B,
MAZ, BICD2, FOXN2, TYSND1, HNRNPD, IPO7, NRN1, SEC24D, SH2B2, ARID1A, LMNB1, UBTF, UCP2, TLR9, HNRNPAB, FAM163B, CTDSP1, KLF16, PRCC, LASP1, LY9, SLC6A9, SCAF11, SEC13, ZNF696,
ZNF395, ACY1, NIPA2, CCAR2, KLF13, CUX1, CNBP, CSRNP1, BCOR, CNOT8, CAPRIN1, CXXC5, RFTN1, MNT, HES1, TUBA1B, GAPDH, STAT6, PAX5, BLNK, RASSF1, ZBTB7B, SFPQ, XXYLT1, MCFD2,
PUS7, BAP1, TENT4A, DCP1B, PRR7, RAB35, NUP210, HSPE1, ANKRD28, MAD2L1BP, ZC3H10, DDIT4, RAD23B, SLC39A13, MAD1L1, TREX1, FAR1, BRAT1, KDM6B, TBC1D14, EPB41, PRRC2B, TUBB, RNF187, EXOSC2,
RNF44, NSMF, SLC29A1, GRID1, WNT10A, BOD1L2, EIF2B5, TRIB1, THEM6, TUT1, AP1M2, ATG16L2, TRIM41, ARL14EP, PIGX, PRDM2, LEF1, CPLANE2, MAT2A, LIMK1, RPRD2, COA7, TMEM131L, DALRD3, FERMT3,
PTGES3, PA2G4, LRRC34, ANP32A, ZNF250, LRIG1, CALCOCO1, HSP90AB1, PMF1-BGLAP, GET4, NPHP4, CCM2, CHRAC1, CAMK1D, TRIM14, PTDSS2, CSK, RGS16, SYVN1, ODC1, TGFBRAP1, ANP32CP, PMF1, CD164, ARPC1B,
COXFA4L2, TMEM123, AP3M2, BOD1, SLC6A6, USP6NL, SLC9A1, ENG, SFT2D3, TOR4A, GOLIM4, TASOR2, MAP2K3, PPIF, ADCY3, SLC43A1

Gene list: PMC4728380-ncomms10153-s11.xlsx-Seitz Burkitt-SEITZ MYC TARGETS BURKITT MYC
Study: PMC4728380
